# oxidoreductase activity, acting on other nitrogenous compounds as donors, with NAD or NADP as acceptor

Organism: Rattus norvegicus
Source: Gene Ontology annotations
Aspect: molecular function
Evidence codes: ISO sequence orthology

Catalysis of an oxidation-reduction (redox) reaction in which a nitrogenous group, excluding NH and NH2 groups, acts as a hydrogen or electron donor and reduces NAD or NADP.

Genes annotated directly (2):
- Aldh1b1 (aldehyde dehydrogenase 1 family, member B1): enables, ISO
- Aldh2 (aldehyde dehydrogenase 2 family member): enables, ISO

Further genes annotated to more specific terms (2):
Gmpr2, Gmpr

Identifier: GO:0046857
Parent terms: is a oxidoreductase activity, acting on other nitrogenous compounds as donors
Child terms with annotated genes: GMP reductase activity (2)
